hsa-miR-298
Homo sapiens, Harmonizome dataset TargetScan Predicted Nonconserved microRNA Targets

microRNA 298. microRNAs (miRNAs) are short (20-24 nt) non-coding RNAs that are involved in post-transcriptional regulation of gene expression in multicellular organisms by affecting both the stability and translation of mRNAs. miRNAs are transcribed by RNA polymerase II as part of capped and polyadenylated primary transcripts (pri-miRNAs) that can be either protein-coding or non-coding. The primary transcript is cleaved by the Drosha ribonuclease III enzyme to produce an approximately 70-nt stem-loop precursor miRNA (pre-miRNA), which is further cleaved by the cytoplasmic Dicer ribonuclease to generate the mature miRNA and antisense miRNA star (miRNA*) products. The mature miRNA is incorporated into a RNA-induced silencing complex (RISC), which recognizes target mRNAs through imperfect base pairing with the miRNA and most commonly results in translational inhibition or destabilization of the target mRNA. The RefSeq represents the predicted microRNA stem-loop. [provided by RefSeq, Sep 2009] (NCBI Entrez Gene Database, 100126296)

Link: http://www.targetscan.org/cgi-bin/targetscan/vert_70/targetscan.cgi?mirg=hsa-miR-298
Set type: microRNA
Association: target gene-microRNA associations predicted using nonconserved miRNA seed sequences
Measurement: association by computational motif search

Genes (603):
RNASEH2B, F5, GAR1, MAGI3, TMEM225, LINC02898, DNAJC19, STEAP3, TPSG1, CEP41, POLR1B, ZNF107, TRIM52, MUCL1, ALOXE3, FAM111B, FBXW12, COL1A2, RABEPK, DENND1B, OR11A1, AP5M1, F7, DYNAP, TAB1,
RAPH1, MAN1A2, TRIM22, KRT72, ACTR3, TMPO, BPIFA1, BEX5, TBC1D23, CGN, ARMCX3, GPR52, RABL3, WDHD1, WIPI2, ELF1, ITGAD, RIPOR2, GLUD1, C9orf72, FZD8, VNN2, GAGE2A, GLUD2, REPS2,
CD207, IL31, GAGE2E, SPHAR, MATR3, WDR27, GAGE2D, KRTAP12-1, TBX19, PARD3, KRTAP12-2, GABRR1, CCT4, GAGE8, HEXA, MTFR1L, NEB, RBPMS, GAGE12J, GAGE12I, GAGE12E, IBSP, PATE1, ST6GALNAC3, GAGE5,
SHPRH, GAGE12G, ITGB3BP, GAGE12C, GAGE12H, RALGPS2, IQCH, PAGE1, GAGE7, GAGE1, GAGE6, CKAP4, GAGE4, BRWD1, SYNPR, TM7SF3, TNN, ESRP1, DPT, RB1, UCP3, IL3, SERPINB2, ELP3, MATN3,
GAGE2C, VPS52, TCP11L1, LCE1E, KL, RSPO4, GAGE13, PCDHB4, CCDC169-SOHLH2, TSPYL4, UBR1, SLC34A2, PTPN2, SEC31B, SETDB2, CBFB, UVSSA, CTNND1, SLC11A2, PLEKHM3, SOHLH2, GAGE12D, FBLIM1, FBXO4, AOPEP,
IKBKE, SEMA6A, CWC15, PIEZO2, LCT, SMARCE1, P3H1, GPATCH2L, LRTOMT, ATP6V1C1, PRELP, ZSCAN5A, MYO5B, TRIM14, PKD2L1, RNFT2, GNA15, CAMKK2, MYB, PCMTD2, TDP1, GCA, AMBN, RAB21, NIPAL1,
POGZ, ATP6AP2, ZNF625, IL25, IFT80, DNALI1, DNAJB3P, CENPQ, MUC4, POLR1D, ABCF3, CLEC5A, BASP1, LZTFL1, ERI1, SLC37A4, FAM185A, ZNF497, ARHGAP4, GREB1, UPK1B, PACSIN3, SCOC, ZNF554, TRIP13,
DEFA4, TOMM6, MAPK1, ACACB, SOCS5, FAT1, ADH5, TRIM71, CCNA1, RND2, SPATA13, NOX4, GAS2L1, ARHGAP20, TRPC5OS, ZNF326, YLPM1, PHGDH, ZNF37A, NHEJ1, PRPF38A, WFDC12, ZXDC, C14orf119, JMJD6,
CAP1, SERINC5, RUBCNL, SDHA, ZBTB1, DDX51, HAUS4, GHRL, PLXNA2, NEMF, CAP2, DAPP1, SLC25A39, GARNL3, DNAJC25, DIPK2B, WDR3, CD1D, NID1, MAPK7, CHRFAM7A, HS3ST4, PRMT2, OPA1, OPALIN,
NDRG2, TSLP, SCRN1, HLA-DRA, BZW1, PAQR3, RIPPLY3, SCPEP1, HBE1, ANKRD13A, MRPL4, TBC1D19, CDH8, CCDC91, PDE4DIP, BCR, ZNF555, RETREG3, AGAP9, TOR3A, LIMD1, PDE8A, CAPN14, THUMPD1, PTPRO,
AKT1, GDF10, FBXO25, KRIT1, SMIM5, GPRC5B, KBTBD11, RPGRIP1L, TCHH, KY, RTN3, TMEM176A, LAMP3, KCNQ4, FUT4, SEMA7A, TCFL5, RTN4RL1, NKAIN2, HYOU1, GATM, TFF1, MR1, GTF2I, SLC24A4,
KDELR2, ELOVL2, ZBTB42, CYBB, CD83, ANKRD36B, WNT8B, COPZ2, ZNF561-AS1, KIF2B, ELOVL4, UGT1A10, FGFBP3, ITPR1, MADD, SPINK6, CD200, PGAM4, UGT1A3, UGT1A1, UGT1A6, UGT1A5, UGT1A8, UGT1A4, PPP3R2,
RBM19, BTBD1, BMI1, CLDN1, RC3H1, PGAM1, UGT1A7, PTER, ZDHHC15, ST8SIA3, GZF1, TIPARP, UGT1A9, ITIH6, LHFPL4, PMM2, KIAA1328, FOXJ2, FZD6, SLC47A1, FLJ44635, EPDR1, ZFP37, PARP1, LETM1,
CLCN7, COMMD3-BMI1, ERG, IL4R, ZNF831, ARHGAP27, TMEM109, ABCB5, EXOSC1, EFCAB5, POLR1A, SKAP2, DBNL, TLCD3A, KCTD7, TOPORS, CD226, TMED7-TICAM2, IFNA21, RNF168, TP63, STK25, MKS1, STK16, TOMM5,
MERTK, KLHL9, SCML4, ACAA2, TMEM182, PLAAT5, TSPAN31, RBFA, PTPRG, TPRG1, NAGPA, LRRN2, ANP32E, DYNLL1, DIPK1C, UCK2, GFOD1, TRMT13, COMMD8, CADM2, TTLL3, NADK, TPD52L3, ACYP1, ABHD14B,
SPATA12, SLCO1B1, HSPA6, IFIT1B, TDRD3, PCCA, GUCA1A, EDNRA, PRIM1, CCDC34, PLPP4, SYNPO, NEMP2, PCDH15, TEX15, BICD1, IL6ST, SSR3, ALAS2, RAC1, LOC100130451, MTOR, HTRA2, ARFGAP1, ODAD4,
LPXN, COX11, CDKN1A, APLN, ZMAT1, FAM32A, ARCN1, DEFA1B, AP3S1, MED14, FOXC1, NWD1, DEFA1, DEFA3, RCCD1, JARID2, NT5DC2, TENM1, PAPSS2, PCP4L1, PIPOX, ZBED11, G3BP2, AKAIN1, WTAP,
RXRB, AQR, ZC3H12C, SLK, CRISP1, LAPTM4B, CHRNA7, APLP2, VPS13C, AKAP17A, FCGR2B, CRAMP1, ITPR2, RIMKLA, CYB5B, EID1, L3MBTL4, PPIL3, AP1G1, POU4F2, NUBP2, ST3GAL5, TRIM32, POP1, CSNK1G1,
TM4SF18, EPB41L5, SCD5, ENPP6, C5orf63, AGPAT3, NECTIN2, NEK10, XDH, BRPF3, HECW2, DDX42, RAB26, PPFIBP1, CIMIP6, PARD6G, ADAMTS2, ICOS, APOD, FAM171B, KCNMB4, DAZL, PGRMC2, RD3, GANAB,
PARG, CARD6, NEDD9, ALDH1A2, WDR76, ARHGAP17, ZNF571, MC2R, DYNLT5, PLPP1, PCDH9, SYT9, FAM120AOS, GPATCH4, TFAM, TINAG, STARD3, ERLIN1, LPAR4, AKR1C2, C9orf57, C10orf105, ADGRG5, IL18RAP, LHFPL6,
GP2, NETO1, C9orf78, FRMD6, KCNS1, SIRAL1, KCNA1, COQ2, DISC1, PANX1, COMMD5, IL23R, EXOC2, UGT2A1, PPP4R3A, ANO10, ZSCAN32, PRPH2, RALBP1, GM2A, TENM3, SLC2A3, SMLR1, ADD1, ARRDC4,
DOK4, IFT70A, TMEM212, HAPLN4, FN1, LGI2, RAB3IP, SLC2A14, KLHDC7B, CREM, COG5, SPTY2D1, CPD, CNST, EVPLL, ZFP91, MRPL17, NRIP2, FSTL4, ZNF140, QSER1, ST6GAL2, DNAJC11, IDH1, COL6A6,
N4BP2, MEDAG, FAF1, SKAP1, INTS15, MSRB1, DISP3, RGS20, UGT2A2, PLD6, RRM2, FPR2, CABLES2, PRR18, PHF5A, PDE6G, WDR1, PIMREG, CREB1, NUSAP1, SPTBN1, NR3C2, ZNF594, SLC6A7, ANGPT2,
TTC22, ARPC4-TTLL3, DFFA, TSHZ2, PREB, WNT7A, ZNF562, XPNPEP3, SLC25A21, SLC30A8, EIF5B, USP11, SMCO3, CALHM5, FOXR2, BLOC1S5, SH3GL2, ZNF250, AWAT2, CRIPT, C14orf39, AIPL1, EXD2, TMA16, SH3RF2,
ANGEL1, CAST, IL17RD
